Organism: Drosophila melanogaster
Source: Gene Ontology annotations
Aspect: biological process
Further genes annotated only to more specific terms: 955
Evidence codes: IEA electronic annotation

Genes annotated directly: involved in, IEA (30):
- ash1 (absent, small, or homeotic discs 1)
- btl (breathless)
- cd (cardinal)
- Cdc42 (Cell division cycle 42)
- CG12236 (uncharacterized protein)
- CG32121 (uncharacterized protein)
- CG42331 (uncharacterized protein)
- CG6765 (uncharacterized protein)
- chinmo (Chronologically inappropriate morphogenesis)
- cysu (Curly Su)
- Dcr-1 (Dicer-1)
- Dhc64C (Dynein heavy chain 64C)
- fru (fruitless)
- Hrb87F (Heterogeneous nuclear ribonucleoprotein at 87F)
- Hrb98DE (Heterogeneous nuclear ribonucleoprotein at 98DE)
- htl (heartless)
- lz (lozenge)
- mamo (maternal gene required for meiosis)
- Mtl (Mig-2-like)
- ovo (ovo)
- Pxt (Peroxinectin-like)
- Rho1 (Rho1)
- RhoBTB (Rho-related BTB domain containing)
- RhoL (Rho-like)
- RhoU (RhoU)
- run (runt)
- RunxA (Runt related A)
- RunxB (Runt related B)
- Src64B (Src oncogene at 64B)
- Trl (Trithorax-like)

GO term: developmental process involved in reproduction
A developmental process in which a progressive change in the state of some part of an organism, germline or somatic, specifically contributes to its ability to form offspring.
Identifier: GO:0003006
Parent terms: is a reproductive process; is a developmental process
Child terms with annotated genes: oocyte growth (6); oocyte maturation (4); acrosome assembly (2); pole cell development (31); pole cell fate determination (4); pole cell formation (22); germ cell development (711); spermatogenesis (322); primary spermatocyte growth (2); Nebenkern assembly (3); sperm axoneme assembly (28); sperm individualization (61); germarium-derived egg chamber formation (103); germarium-derived oocyte fate determination (27); growth of a germarium-derived egg chamber (10); egg chorion assembly (89); oocyte construction (119); oocyte axis specification (115); gonadal mesoderm development (8); sex determination (48); sex determination, establishment of X:A ratio (5); sex determination, primary response to X:A ratio (3); sex differentiation (106); dorsal/ventral axis specification, ovarian follicular epithelium (15); oocyte differentiation (159); chorion-containing eggshell pattern formation (12); eggshell formation (59); vitelline membrane formation (12); follicle cell of egg chamber development (246); follicle cell of egg chamber stalk formation (11); anterior/posterior axis specification, follicular epithelium (3); genitalia morphogenesis (21); ectopic germ cell programmed cell death (12); gonad morphogenesis (7); genital disc sexually dimorphic development (5); development of primary sexual characteristics (50); nurse cell apoptotic process (11); dorsal appendage formation (54); chorion micropyle formation (4); sex-specific pigmentation (3); germ-line cyst encapsulation (18); sperm capacitation (2); spermatid differentiation (158); oocyte fate commitment (2); oocyte morphogenesis (3); reproductive structure development (80); sperm flagellum assembly (35)
